Organism: Homo sapiens
Source: Enrichr library Virus-Host PPI P-HIPSTer 2020
Set type: human proteins that interact, or are predicted to interact, with a virus or viral protein
Resource: http://phipster.org/

Genes (36):
- SRC (SRC proto-oncogene, non-receptor tyrosine kinase)
- GSK3B (glycogen synthase kinase 3 beta)
- SFN (stratifin)
- YWHAE (tyrosine 3-monooxygenase/tryptophan 5-monooxygenase activation protein epsilon)
- VCAM1 (vascular cell adhesion molecule 1)
- B2M (beta-2-microglobulin)
- CSNK2A1 (casein kinase 2 alpha 1)
- STAT3 (signal transducer and activator of transcription 3)
- YWHAH (tyrosine 3-monooxygenase/tryptophan 5-monooxygenase activation protein eta)
- YWHAG (tyrosine 3-monooxygenase/tryptophan 5-monooxygenase activation protein gamma)
- YWHAZ (tyrosine 3-monooxygenase/tryptophan 5-monooxygenase activation protein zeta)
- KIR3DS1 (killer cell immunoglobulin like receptor, three Ig domains and short cytoplasmic tail 1)
- BRCA1 (BRCA1 DNA repair associated)
- ARRB2 (arrestin beta 2)
- DUT (deoxyuridine triphosphatase)
- GRB2 (growth factor receptor bound protein 2)
- EP300 (EP300 lysine acetyltransferase)
- ELAVL1 (ELAV like RNA binding protein 1)
- EGFR (epidermal growth factor receptor)
- BAG3 (BAG cochaperone 3)
- ARHGEF4 (Rho guanine nucleotide exchange factor 4)
- YWHAB (tyrosine 3-monooxygenase/tryptophan 5-monooxygenase activation protein beta)
- YWHAQ (tyrosine 3-monooxygenase/tryptophan 5-monooxygenase activation protein theta)
- LILRB1 (leukocyte immunoglobulin like receptor B1)
- HSP90AB1 (heat shock protein 90 alpha family class B member 1)
- CD8A (CD8 subunit alpha)
- ERVK-9 (endogenous retrovirus group K member 9)
- CDK2 (cyclin dependent kinase 2)
- SUMO2 (small ubiquitin like modifier 2)
- FN1 (fibronectin 1)
- ITGA4 (integrin subunit alpha 4)
- APP (amyloid beta precursor protein)
- STAT1 (signal transducer and activator of transcription 1)
- NPM1 (nucleophosmin 1)
- ATM (ATM serine/threonine kinase)
- LILRB2 (leukocyte immunoglobulin like receptor B2)

Gene list: Cercopithecine betaherpesvirus 5 protein UL83B (gene: UL83B)
